Organism: Homo sapiens
Source: ChEA3 tissue library, fibroblast
Content: genes co-expressed with the factor in samples of this tissue

Co-expressed genes (300):
RP11-622A1.1, FOXD4L1, RP11-265B8.5, GABRA6, RP1-253B10.1, KARS1P1, PDC, MRPL35P3, ANKFY1, ZNF552, ANKS6, CPEB3, RP11-386I23.1, RP11-19G24.2, LRRC37A16P, RP11-737O24.3, KRAS, BRD7, EIF4ENIF1, RP3-352A20.1, ZNF510, B4GALT6, RASGRP1, B3GALNT2, CCNE1,
CH17-223I5.7, RP5-966M1.5, SPANXD, HTR7P1, MTND4P11, SNRPBP1, CTD-2545M3.6, RPS24P12, TTC4, TSGA10, SENP6, KLHDC10, CTD-2353N24.1, ENDOU, DDHD1, RP11-19N8.2, ZNF780A, RP11-404P21.9, PUM3, RP3-522D1.2, RPL23P10, XPNPEP3, RPS23P6, KLHL36, RP13-210D15.4,
USP42, ASS1P5, RP11-162G10.1, RPS18P9, CLASP2, EBNA1BP2, PRKCE, RP11-956A19.1, RP11-613H2.1, DUXA, CTF2P, LETM2, KRT8P23, PTTG1P1, RP11-234A1.1, NHSL2, CDC40, PRELID3BP8, RP11-365D23.4, API5, RP11-927P21.5, WDR35, ADO, DEPDC5, AL132640.1,
PAIP1, MGA, SLC7A5P1, NLK, MRPS28, FGGY, KRIT1, SARM1, FAM91A1, PHC3, SPANXN1, MED17, EXOC8, ZNF780B, CIBAR1, ANKK1, PRKAB2, HEATR5B, RP13-33H18.1, RBBP4P2, ANKRD16, AC008173.1, SETD2, RP11-536C10.1, LRRC58,
RPL36AP53, OTUD1, RALGAPB, MTND5P13, HERC4, RP11-462B18.1, AC005189.6, SLC35E1, UTP25, BTNL8, TBC1D23, PKNOX1, PTGES3L-AARSD1, G6PC2, TJAP1, GAPVD1, DCP1A, CTD-3105H18.18, MYCBP2, MTCO1P45, LRRC37A13P, CYP2W1, KCNAB1, SRPK2, AARSD1,
RP11-231C14.4, COG7, PHF3, CTC-571O20.1, MPP7, EVI5, SMC1B, HMGN1P26, CSTF2, RBM28, ILRUN, GUSBP2, ZNF175, BPHL, PERM1, PALS1, CEP290, ZNF37A, AC093166.3, BMS1P1, DHDDS, DST, RP4-635A23.3, MTERF3, VPS37D,
NAIP, RP11-397G5.2, ALG1L14P, PAEP, AC068724.1, PPP1R15B, RP11-37J13.1, JMY, CHKB, EXOG, MLLT10P1, SF3B1, CEP83, KCTD16, LRRC37A6P, AC073333.1, PCM1, RP3-432I18.1, NF1, METTL15P1, ALX3, SLC16A7, CREBZF, NIM1K, OGFOD1,
AC141586.5, POGLUT1, TTYH1, PURB, DCBLD1, RP11-265D19.6, COX4I1P2, GCKR, RFC1, AC007326.1, LINC00265-2P, CHD2, DYRK2, PCNA, BPTF, NRIP1, RNMT, AC093106.4, SLC25A12, RP11-403I13.4, ATP2C1, CASQ2, ZNF844, MPV17L, VSTM1,
PRRC2C, ADAT1, IFT80, SIGLEC11, CTD-2006C1.13, IGHVII-23-1, AGO3, FOXN2, SULT2B1, PPP1R12A, DMTF1, PARGP1, AKAP9, ANKRD20A5P, TAF8, AL353662.1, GPRC5D, SACK1E, RP11-613M10.9, THUMPD3, CTD-2515H24.1, PMM2, OR10A5, RBM26, CCNYL2,
RANBP2, GOLGA8IP, RBM25, SLF2, SCAF8, RP11-252I14.1, GCNT4, LINC00328-2P, KRT18P61, MIGA1, TAOK1, KMT2A, ZNF280D, CFAP97D1, ADAMTS4, ZNF792, KLHL6, DBNDD2, ATP6V0D2, LACTB, AGGF1, CELF1, ZBTB37, NPM1P47, CTD-2037K23.1,
ZBTB43, FAM3B, VAV3, ANKRA2, PLEKHH1, ZNF829, AC079767.3, ST8SIA6, ZNF543, AC004813.1, PANK2, AC007394.3, RP11-124D2.7, ANKRD26P4, TPRG1, AC138645.2, WASF3, RC3H2, ZNF329, SEMA4G, ATL2, TMEM17, BRAF, EPS15P1, CTD-2349B8.1,
CYTH1, ITIH1, PCDHAC1, OR13I1P, TIGD3, RIOX1, SPANXN5, MED13, BNIP3L, RPS20P22, CTSW, ZKSCAN4, UBBP2, NEK2P2, EYS, RBBP5, ZNF283, NR1I3, PIK3C3, EPM2AIP1, PCDHA9, UNC13D, CHN2, MYO1G, RLIM

Transcription factor: ZNF12 (zinc finger protein 12)
